Organism: Homo sapiens
Source: DSigDB
Evidence: text mining of abstracts

Genes named with it (67):
- HLP (hyperkeratosis lenticularis perstans): PMID 20108303, 20108303, 20684746, 24133973, 24819355, 24794907
- PTK2 (protein tyrosine kinase 2): PMID 22130962, 20940402, 23580575, 22328516, 22797920, 21266529
- VEGFA (vascular endothelial growth factor A): PMID 21632985, 23325408, 21350557, 21510831, 23403636, 21177802
- PDGFRB (platelet derived growth factor receptor beta): PMID 20579391, 20375898, 20406945, 24733895, 20685771, 23947765
- CSF1 (colony stimulating factor 1): PMID 22425926, 22425926, 20156689, 21873591, 20225261
- CASP8 (caspase 8): PMID 24352878, 24352878, 20515951, 23404469, 22354875
- BCL2 (BCL2 apoptosis regulator): PMID 22414011, 20664932, 23404469, 21813412, 20699436, 22362357
- ABCA1 (ATP binding cassette subfamily A member 1): PMID 23422267, 21423210, 20515943, 22182854, 20682659, 23826126
- COG3 (component of oligomeric golgi complex 3): PMID 21446845, 22127285, 24994118, 22649091, 24128713, 23242808
- PRRT2 (proline rich transmembrane protein 2): PMID 25031773, 24569990, 23826126, 24260357, 24501773, 24504051
- CASP3 (caspase 3): PMID 23049975, 23588374, 24994118, 20406949, 20863376, 23149070
- BCR (BCR activator of RhoGEF and GTPase): PMID 20597967, 21717440, 24297450, 23180974, 20028401, 24215620
- SRC (SRC proto-oncogene, non-receptor tyrosine kinase): PMID 20689754, 22282699, 20226597, 20087228, 20015594, 23516140
- CAV3 (caveolin 3): PMID 24486585, 22570868, 21286377, 23114714, 23114714
- MRC1 (mannose receptor C-type 1): PMID 21990394, 21442637, 22461032, 23836561, 24832371, 22065971
- ESR1 (estrogen receptor 1): PMID 20634194, 21184269, 22588706, 22306341, 21860001, 22787428
- CSF2 (colony stimulating factor 2): PMID 20130598, 23400592, 20869423, 22246246, 23652277, 23696637
- KIT (KIT proto-oncogene, receptor tyrosine kinase): PMID 24211243, 22687981, 22127285, 23754592, 20156689, 22936666
- PXDN (peroxidasin): PMID 21810917, 22130962, 23275294, 24407585, 20682659, 22570868
- LCK (LCK proto-oncogene, Src family tyrosine kinase): PMID 20190765, 20072833, 24756784, 23872305, 21670084
- TRAF3 (TNF receptor associated factor 3): PMID 22645182, 23630094, 20388735, 22689211, 23598197, 20597967
- CXCL12 (C-X-C motif chemokine ligand 12): PMID 21385851, 23133664, 23133664, 24149438, 22889761, 22005789
- CPP (ceruloplasmin pseudogene): PMID 24486585, 21153679, 22509030, 21955398, 21286377, 21263099
- IFNA17 (interferon alpha 17): PMID 20224653, 20071983, 22564553, 21062247, 22937303, 20221270
- BBS9 (Bardet-Biedl syndrome 9): PMID 21549035, 22857863, 22036594, 24013127, 24113234, 24333704
- BTK (Bruton tyrosine kinase): PMID 20052711, 24080257, 21883956, 23719297, 22612424
- CD34 (CD34 molecule): PMID 20068223, 23328954, 24528501, 22089930, 23409026, 24404189
- DDR2 (discoidin domain receptor tyrosine kinase 2): PMID 23932362, 23277333, 21523723, 20685895, 20557276, 22469781
- AURKB (aurora kinase B): PMID 20807497, 20036005, 20156689, 21842698, 22469781, 22469781
- MET (MET proto-oncogene, receptor tyrosine kinase): PMID 20406949, 22621691, 19804422, 20628031, 24919575, 23318429
- PTEN (phosphatase and tensin homolog): PMID 24486585, 24091144, 23319332, 23721490, 22285507
- MTOR (mechanistic target of rapamycin kinase): PMID 21632985, 20942869, 22583069, 21804606, 20956938, 24878063
- IL6 (interleukin 6): PMID 21647156, 21197073, 20515943, 23826126, 20383201, 23652277
- FLT1 (fms related receptor tyrosine kinase 1): PMID 20634194, 22621691, 22874537, 23325408, 23192268, 22076388
- IGFBP1 (insulin like growth factor binding protein 1): PMID 23371521, 23371521, 23716272, 21862872, 23187461, 23300537
- ABCG2 (ATP binding cassette subfamily G member 2 (JR blood group)): PMID 23843632, 23843632, 22891038, 24107928, 24133973, 21663515
- JAK2 (Janus kinase 2): PMID 21446845, 24007855, 23186157, 21220747, 24528501, 23560534
- PPARG (peroxisome proliferator activated receptor gamma): PMID 21423276, 22874537, 23192268, 20142592, 23149070, 23536435
- MAPK3 (mitogen-activated protein kinase 3): PMID 20953816, 20387067, 21106726, 24733895, 23908684, 21299849
- AKR1B1 (aldo-keto reductase family 1 member B): PMID 24403252, 21633166, 23236591, 22672122, 20383201, 23748749
- PAX3 (paired box 3): PMID 23142123, 20145167, 22262776, 22710719, 22362357
- LYN (LYN proto-oncogene, Src family tyrosine kinase): PMID 20215510, 23422267, 24091144, 21955398, 23325840, 23896410
- PHETA1 (PH domain containing endocytic trafficking adaptor 1): PMID 22183070, 20808823, 24396109, 21286377, 22285507
- PTK2B (protein tyrosine kinase 2 beta): PMID 23908684, 21299849, 23300537, 20629079, 20664824
- IL3 (interleukin 3): PMID 20304669, 20387067, 20387067, 21220747, 20591500, 20591500
- TPSD1 (tryptase delta 1): PMID 21362052, 22410759, 22583069, 21689725, 21442641, 24369222
- CDT1 (chromatin licensing and DNA replication factor 1): PMID 23843632, 23843632, 20685895, 22891038, 24107928, 22815843
- TNF (tumor necrosis factor): PMID 22797388, 23573828, 22133278, 24976045, 22797920, 22234699
- AK5 (adenylate kinase 5): PMID 21406471, 22392508, 22837181, 24173967, 20310049, 21263099
- BCL2L1 (BCL2 like 1): PMID 22344285, 21642769, 20585448, 20585448, 24052572
- HPD (4-hydroxyphenylpyruvate dioxygenase): PMID 20137810, 21598241, 22344285, 23180974, 22612329, 24691568
- MTF1 (metal regulatory transcription factor 1): PMID 24229357, 24229357, 22770610, 22770610, 22770610
- TPM3 (tropomyosin 3): PMID 24062017, 21299457, 21908430, 23569389, 24297450, 20028401
- TACR2 (tachykinin receptor 2): PMID 24149438, 20111071, 22889761, 22005789, 23325840, 20585556
- EGFR (epidermal growth factor receptor): PMID 21204748, 24080257, 20685895, 23049743, 20667610, 23594190
- KDR (kinase insert domain receptor): PMID 23526749, 21423276, 21423276, 22846973, 23149070, 21510831
- STAT3 (signal transducer and activator of transcription 3): PMID 24211243, 20953816, 22130962, 20808823, 20682659, 22246246
- ERBB2 (erb-b2 receptor tyrosine kinase 2): PMID 21184269, 20811002, 23299860, 21664897, 22761868, 21903773
- TP53 (tumor protein p53): PMID 21106726, 23896410, 22721004, 22362357, 24133586
- YES1 (YES proto-oncogene 1, Src family tyrosine kinase): PMID 20072833, 24756784, 21642769, 21523734, 23318429, 21670084
- CBX8 (chromobox 8): PMID 22130962, 20515943, 23300537, 23114714, 24245541
- EGF (epidermal growth factor): PMID 22490227, 23242808, 23319332, 20383201, 20419513, 24501773
- EPHB2 (EPH receptor B2): PMID 24296828, 23133664, 22649091, 24117380, 22169110, 22306341
- RASGRF1 (Ras protein specific guanine nucleotide releasing factor 1): PMID 21423210, 24434513, 20515943, 22328516, 20585556
- ATP8A2 (ATPase phospholipid transporting 8A2): PMID 24550330, 24692691, 20423990, 21883956, 20152788, 23279183
- GCK (glucokinase): PMID 21976132, 21539969, 22234699, 22234699, 23652277, 20351071
- INS (insulin): PMID 23037470, 23179903, 20685771, 22797920, 22797920, 23300537

Compound: Dasatinib
